microRNA set: positive regulation of T cell proliferation
Species: Homo sapiens
Database: miEAA, miRPathDB GO Biological process mature

microRNAs (5):
- hsa-miR-126-3p
- hsa-miR-146a-5p
- hsa-miR-34a-5p
- hsa-miR-34b-5p
- hsa-miR-618
